Organism: Drosophila melanogaster
Source: Alliance of Genome Resources curated wild-type expression

Genes expressed here (2):
- Ir25a (Ionotropic receptor 25a): (adult stage, in situ reporter) PMID:29276056; (adult stage, immunohistochemistry) PMID:29276056
- ppk23 (pickpocket 23): (adult stage, in situ reporter) PMID:29276056

Structure: calcium-sensing neuron of labellar S-type taste bristle
Neuron of the labellum that is sensitive to increases in calcium concentration and is necessary for high calcium avoidance behavior (Lee et al., 2018). It also responds to other cations (Montell, 2021). These have dendrites in S-type sensilla (short labellar taste bristles), including S3, S5, S6, S7, S8 and S10 (Lee et al., 2018). The response to calcium requires the Ir25a and Ir76b co-receptors (Lee et al., 2018).
Identifier: FBbt:00047485
Synonyms: calcium-sensing neuron of the labellum; labellar taste bristle type DS gustatory receptor neuron; type DS GRN of labellum
Parent terms: is a high salt-sensing neuron of labellar taste bristle
